Hypogonadism, Isolated Hypogonadotropic
Homo sapiens, DisGeNET, curated associations

UMLS: C3489396
Class: Disease or Syndrome

Associated genes (15):
- GNRHR (gonadotropin releasing hormone receptor): score 0.56; CTD; 1 papers
- TACR3 (tachykinin receptor 3): score 0.32; CTD; 1 papers
- GNRH1 (gonadotropin releasing hormone 1): score 0.31; CTD; 1 papers
- TAC3 (tachykinin precursor 3): score 0.31; CTD; 1 papers
- NR0B1 (nuclear receptor subfamily 0 group B member 1): score 0.30; CTD; 1 papers
- CGB3 (chorionic gonadotropin subunit beta 3): score 0.30; CTD; 2 papers
- CYP17A1 (cytochrome P450 family 17 subfamily A member 1): score 0.30; CTD; 1 papers
- CYP19A1 (cytochrome P450 family 19 subfamily A member 1): score 0.30; CTD; 1 papers
- FSHB (follicle stimulating hormone subunit beta): score 0.30; CTD; 3 papers
- LEP (leptin): score 0.30; CTD; 2 papers
- LEPR (leptin receptor): score 0.30; CTD; 1 papers
- LHB (luteinizing hormone subunit beta): score 0.30; CTD; 4 papers
- POLD1 (DNA polymerase delta 1, catalytic subunit): score 0.30; CTD; 1 papers
- PRL (prolactin): score 0.30; CTD; 1 papers
- SLC29A3 (solute carrier family 29 member 3): score 0.30; CTD; 1 papers
